Organism: Mus musculus
Source: miEAA, GO Annotations indirect mature

microRNAs (12):
- mmu-let-7b-5p
- mmu-let-7e-5p
- mmu-miR-181a-5p
- mmu-miR-203-3p
- mmu-miR-212-5p
- mmu-miR-3108-5p
- mmu-miR-337-3p
- mmu-miR-338-5p
- mmu-miR-34a-5p
- mmu-miR-706
- mmu-miR-758-3p
- mmu-miR-9-5p

microRNA set: import into cell (GO:0098657)
